Organism: Schizosaccharomyces pombe
Source: Gene Ontology annotations
Aspect: molecular function
Evidence codes: IEA electronic annotation

Genes annotated directly (1):
- fnx1: enables, IEA

Further genes annotated to more specific terms (35):
- put4
- ymc1 (transporter Ymc1)
- SPOM_SPBC1683.12
- fsf1 (sideroflexin Fsf1)
- hem25 (glycine transporter Hem25)
- yhm2
- vht1
- SPOM_SPAC1039.04
- ght3 (plasma membrane gluconate:proton symporter Ght3)
- SPOM_SPBPB10D8.01 (cysteine transporter)
- SPOM_SPCPB1C11.03 (cysteine transporter)
- SPOM_SPAC11D3.18C
- fnx2
- vba2
- liz1
- oac1 (anion transporter)
- SPOM_SPCC794.06
- tsp0 (tspO-like protein)
- pet1
- mae1 (plasma membrane malate/succinate:proton symporter Mae1)
- mce1 (citrate transporter)
- cat1
- avt3
- mpc1 (protein mpc1)
- pet2
- tna1
- mpc2
- pet802 (S-adenosylmethionine transporter)
- ort1
- atg22
- agp3
- pet801 (mitochondrial carrier, S-adenosylmethionine)
- odc1 (2-oxoadipate/2-oxoglutarate transporter)
- avt5
- SPOM_SPBC365.16 (uncharacterized protein)

GO term: carboxylic acid transmembrane transporter activity
Enables the transfer of carboxylic acids from one side of a membrane to the other. Carboxylic acids are organic acids containing one or more carboxyl (COOH) groups or anions (COO-).
Identifier: GO:0046943
Parent terms: is a transmembrane transporter activity
Child terms with annotated genes: sulfur amino acid transmembrane transporter activity (2); dicarboxylic acid transmembrane transporter activity (7); monocarboxylic acid transmembrane transporter activity (12); tricarboxylic acid transmembrane transporter activity (2); aromatic amino acid transmembrane transporter activity (2); L-amino acid transmembrane transporter activity (15); glycine transmembrane transporter activity (2); branched-chain amino acid transmembrane transporter activity (3); S-adenosyl-L-methionine:S-adenosyl-L-homocysteine antiporter activity (2)
